Organism: Homo sapiens
Source: Harmonizome dataset HMDB Metabolites of Enzymes
Set type: metabolite
Association: protein-metabolite associations by manual literature curation
Measurement: association by literature curation

Genes (34):
APOA1, APOA4, APOA5, APOB, APOC3, APOE, CD36, CEL, CES1, CETP, CPT1A, CPT1B, CPT2, DGAT1, DGAT2, LIPA, LIPC, LIPE, LIPF, LIPG, LPL, MGLL, MOGAT1, MOGAT2, MOGAT3,
MTTP, P4HB, PLB1, PNLIP, PNLIPRP1, PNLIPRP2, PNPLA3, PNPLA4, SLC27A1

Set: TG(18:3(6Z,9Z,12Z)/22:2(13Z,16Z)/20:2n6)
Link: http://www.hmdb.ca/metabolites/HMDB53126
